GOMF_ATP_DEPENDENT_ACTIVITY
Mus musculus, MSigDB 2026.2.Mm, GO molecular function

ATP-dependent activity

Exact source: GO:0140657

Members (600):
Nlrp1a, Atp6v1e1, Eif4a3l1, Mov10l1, Myo1d, Hspa2, Kif5a, Hspa8, Dhx38, Kif19b, Pms2, Myh7b, Atp6v0e2, Abca13, Ipo8, Ddx19a, Atad1, Myl6, Psmc5, Atp1a1, Atrx, Kif28, Myo1a, Vcp, Tor3a,
Rad54l2, Atp8b1, Uba7, Abca17, Anxa1, Msh2, Abcg4, Top2b, Mcm4, Hspa13, Afg2b, Mocs3, Abcc6, Acsm2, Hspa9, Myo5b, Ddx39b, Hsp90b1, Rft1, Smarcd2, Dnah1, Clpx, Chd5, Abcc3, Cecr2,
Smarce1, Ythdc2, Ddx25, Lmbrd1, Acss1, Smarcd1, Atp6v1b1, Supv3l1, Abcc12, Acsm5, Dhx40, Rad51d, Rad51b, Ddx19b, Dhx34, Chd9, Ddx20, Ercc3, Psmc4, Atp13a1, Abcc8, Helz, Ercc6l, Morc3, Ddx50,
Mre11a, Ddx10, Chd6, Atad3a, Acta1, Macf1, Atp8b5, Atp6v1c2, Hfm1, Kif16b, Kif5b, Btaf1, Katna1, Smc3, Dnah7c, Atp2b2, Clpp, Swsap1, Abca5, Nubp1, Ddx52, Clpb, Kif27, Kif2b, Myo6,
Ddx28, Abcb1a, Fignl1, Myh1, Dnah7b, Myo7b, Mfsd2a, Abcc1, Pif1, Ddx1, Cct8l1, Ddx47, Msh5, Smarcad1, Dnah8, Cdk7, Tmem94, Atp5f1e, Myh4, Tap1, Kif21b, Vps4b, Abcc4, Dnah7a, Acsl1,
Abca3, Atp6v1g2, Atp13a2, Msh4, Snrnp200, Dnah5, Bptf, Tor1a, Uba6, Atp6v0a1, Abcb4, Atp4b, Atad5, Kif26b, Atp5pf, Abcg1, Kif3a, Acsbg3, Pms1, Recql, Kif15, Abcc9, Dhx16, Abcb10, Dnhd1,
Znfx1, Bcs1l, Abca2, Ddx3y, Abca12, Smarca1, Kifc1, Smarcc2, Mcm8, Helz2, Eif4a3l2, Atp11b, Myh10, Mdn1, Lonp1, Xrcc3, Cftr, Spg7, Smarcb1, Myh14, Xrcc2, Hspd1, Entpd7, Entpd1, Slfn9,
Dnaja3, Atp13a4, Abca8a, Smarcal1, Uba1y, Abcc2, Hspa4l, Rad54l, Mcm5, Atf7ip, Smc6, Kif19a, Psmc2, Trip13, Atp6v0a4, Ddx4, Atp6v1a, Ddx23, Dnah3, Vwa8, Dnah17, Atp2c1, Lonp2, Nlrp10, Abca8b,
Atp7b, Nav3, Cdc6, Rad51, Kif24, Atp1a3, Kif20a, Kif11, Ercc6, Dync1i1, Morc2a, Abcg8, Abcd3, Eif4a1, Dhx15, Atp11a, Tap2, Kif17, Entpd2, Ddx24, Ttf2, Rhobtb3, Vps4a, Kif4, Actb,
Smarcc1, Atp1a2, Ntpcr, Mlh3, Atp8b4, Myo15a, Myh15, Acsl6, Smc1a, Katnal1, Srcap, Slc27a3, Afg2a, Msh6, Atp10a, Pfn2, Nlrp1b, Chd8, Uba3, Cenpe, Pex6, Abcd4, Tdrd12, Atp8a1, Abcb7,
Cct7, Abca9, Atp1b3, Abca14, Atp6v1f, Atp6v1c1, Myo5c, Dmc1, Atp2a3, Nvl, Cct8, Rhot1, Tor1b, Dync2h1, Stard9, Abcb5, Acta2, Abcg2, Kif9, Atp6v1b2, Chtf8, Cct2, Ide, Ddx42, Actg1,
Smchd1, Tnnt2, Myh8, Kcnj11, Ddx49, Acsl3, Brip1, Atp2b4, Kif22, Myo9b, Atp5po, Ddx17, Myl6b, Kif2c, Anxa5, Abce1, Slc27a6, Nlrp3, Eif4a2, Acsf3, Cct6a, Ak6, Rnf213, Rbbp4, Kif12,
Cpox, Slc27a1, Arid2, Dna2, Atp13a5, Pex1, Atp6v0d2, Mtrex, Katnal2, Aqr, Npm2, Dhx29, Hspa14, Hltf, Myo1e, Atp5pb, Setx, Smarca5, Hsp90aa1, Rigi, Psmc1, Ola1, Kcnj8, Atp6v0b, Iqca1l,
Myo10, Chrna4, Ddx51, Kif6, Abcb8, Twnk, Polq, Atp5f1c, Ralbp1, Abcc10, Chd1l, Uba2, Recql4, Kif1c, Nubp2, Ddx21, Slc27a4, Myo9a, Chtf18, Dhx33, Ddx43, Abca6, Dhx32, Cct3, Atp6v0e,
Kif2a, Atp5f1d, Uba1, Atp2a2, Xrcc6, Tcirg1, Atp6v0c, Hspa5, Atp5mg, Myh2, Myo1c, Acsm4, Kif5c, Actc1, Kif20b, Sae1, Actg2, Smpdl3a, Ddx55, Acss2, Wrnip1, Kif3b, Dhx9, Kif13a, Afg3l2,
Cct6b, Atp10b, Top2a, Hspa1l, Acsm3, Slfn8, Arid1a, Iqca1, Fbh1, Ddx31, Zgrf1, Dhx30, Abca7, Myo3b, Abcd2, Fignl2, Atp13a3, Acsbg1, Smarca4, Chd2, Dync1li1, Acsl5, Abca4, Smc2, Acsl4,
Myd88, Smarcd3, Dnah14, Myh6, Tor4a, Rsf1, Mcm2, Slc27a5, Spo11, Atp6v0a2, Ifih1, Abcf3, Alpl, Kif18a, Dnah9, Myo3a, Kifc2, Myo1f, Ddx11, Xrcc5, Rad17, Chd7, Atp2c2, Atp2a1, Rfc3,
Atp8b3, Fign, Abca1, Psmc6, Slc36a1, Wapl, Myo1g, G3bp1, Myo5a, Ruvbl2, Yme1l1, Chd3, Mcm6, Myo1h, Atp8a2, Dnah2, Atp6v1h, Ddx54, Tomm20, Chd4, Eif4a3, Orc1, Hsp90ab1, Mcm3, Acsf2,
Helb, Trp53, Ddx3x, Nae1, Atp6v1e2, Rfc4, Abcb1b, Dqx1, Blm, Uba5, D1Pas1, Atp6v1d, Atp5f1b, Trap1, Dhx8, Ddx27, Abcf1, Acss3, Ddx39a, Smarca2, Kif7, Ddx18, Atp6v0d1, Ino80, Atp1b2,
Myo7a, Abcg3, Dhx36, Tor2a, Rhot2, Shoc1, Rfc5, Morc2b, Dnah11, Hspa1b, Ddx6, Atp12a, Mcm9, Afg1l, Tdrd9, Ddx46, Myl1, Atp2b3, Mlh1, Slc27a2, Abcc5, 2310057M21Rik, Kif3c, Acsm1, Myo1b,
Tmem30a, Dhx35, Atp6v1g1, Myh3, Entpd3, Ercc2, Hyou1, Ighmbp2, Ruvbl1, Dnah10, Dhx37, Kif1b, Abca16, Rfc1, Atp9a, Dnah12, Msh3, Atp4a, Afg3l1, Kifc3, Get3, Myh13, Ddx56, Skic2, Atp1b1,
Kif18b, Helq, Tmem30b, Dhx58, Ascc3, Nsf, Atp5f1a, Atp11c, Hsph1, Tcp1, Nav2, Rad54b, Spast, Wrn, Atp6v1g3, Mcm7, Abcb11, Riok1, Atg7, Dnah6, Rad51c, Myh11, Ddx41, Ddx5, Aacs,
Ddx59, Fancm, Atp1a4, Zranb3, Atp9b, Atad2, Kif1a, Acsbg2, Cct5, Cct4, Morc4, Kif23, Myh9, Myo19, Rtel1, Abcb6, Recql5, Upf1, Abcd1, Hells, Dync1h1, Entpd8, Hspa4, Smc4, Abcg5,
Kif13b, Mov10, Carns1, Kifc5b, Kif14, Daxx, Abcb9, Rfc2, Chd1, Rad50, Dhx57, Smc1b, Kif21a, Nubpl, Atad2b, Abcf2, Psmc3, Dnai2, Atp2b1, Hspa1a, Myh7, Dscc1, Abca15, Atp7a, Atp8b2
